GATA3 (GATA binding protein 3)
Homo sapiens, ChEA3 tissue library, fibroblast

Content: genes co-expressed with the factor in samples of this tissue

Co-expressed genes (300):
FOXA2, COL9A2, RASSF10, EVX1, CLVS2, RP11-40A7.2, SOX17, GATA4, EOMES, CXCR4, IHH, KRT8, DIO3, PIK3R5, CCKBR, SLCO2A1, KEL, AMHR2, KLHL14, NOTUM, TRABD2B, FAM184A, HTR1E, FGFR3, MARCHF11,
GRIK3, DLK1, COL4A6, SLC2A3, SORCS1, FZD5, B4GALNT3, NXF2, SFRP5, ENTREP2, RP11-53M11.5, ALPK3, LHX1, MYO3A, PTPN5, OTX2, MMP15, GJA4, NALF2, CAMSAP3, SP5, LRRC37A12P, SHISAL2B, SEZ6L, GATA6,
MNX1, CALCR, SEMA3E, APOC1, S100A14, VWF, COCH, PLPPR3, ARHGEF16, DACT2, FOXJ1, APOE, MACROH2A2, GPRASP3P1, ITLN2, LAMA1, VWFP1, KCNH8, TMEM121B, PREX1, CPSF1P1, FZD8, FAF2P1, TUBBP5, JAKMIP1,
FBN3, PCDH20, EDA, TNFRSF11A, SSBP3, CPLX2, BMP7, LAPTM4B, TMC6, FREM1, CDC27P1, TRPM2, BPIFA1, EFNA2, MDFI, KCNK12, CABS1, GSC, ERBB4, PRR15L, SEMA3G, TYRO3, SLC5A9, CNTNAP2, FAM222A,
NUDT4, CER1, RP11-261B23.1, CTSV, CTB-167G5.7, CLEC2L, TMEM150C, CUX2, GFRA2, ELAVL4, ROR2, FGFR4, ATP12A, FGF17, PRTG, CCDC63, P3H2, REXO1L5P, LEFTY1, FOXI1, CXCR2P1, PPP1R26P4, COL23A1, CHAD, GPR6,
PTCD2P2, TGM7, APOBEC1, FAM47B, RESP18, NUS1P2, OSBPL9P4, FGD6, PDGFA, NEU4, GTF2IP4, SLC22A8, RP11-480O10.2, OTX1, MAGEA11, ARHGAP39, RNASEH2B, COL2A1, SLC22A24, REXO1L12P, CCDC177, LIPF, LRIT1, PDYN, CICP18,
SSX6P, SLC39A12, GOLGA8CP, RP11-234B24.5, AC079355.1, SPINT2, SHC2, KRT8P2, RP11-81M19.1, ZNF971P, C1DP3, KIF12, CT476828.20, RP11-432M8.18, BRWD1P1, RP3-323B6.1, EPCAM, FSHB, FGR, RP11-432M8.12, CTD-2014N11.3, RP11-767C4.1, ZDHHC20P4, WFDC2, RP13-926M18.1,
PRAMEF8, DPP3P2, NRBF2P2, RAB17, RPL36P2, MERTK, HS6ST1P1, FMO11P, CHST5, RP4-792G4.3, NPM1P28, KCNJ1, AC069513.1, RPS2P6, POLE, SLC9B1P2, SLC6A1, SLC17A3, NBPF4, SP6, RP11-5O23.1, GLYATL3, AC098826.5, MAGEB16, CTNNA3,
AHDC1, RP11-261B23.2, TCP10L3, TRPC7, CBLN4, COL6A4P2, NUS1P3, OR4K1, CADM2, SLITRK2, AC092646.1, CLTRN, RP11-59E19.3, LGR5, VN1R5, OR5M8, FNDC3CP, DSCAM, OR4A43P, AGGF1P4, CRYAA, IL22RA2, AC016908.1, RP11-554D14.1, TMEM88,
KRTAP10-5, PAX5, RP13-977E11.1, RP11-775A1.2, RP11-90K18.1, LRIT2, OR2M5, DNAI2, EDAR, EIF4BP4, SSU72L2, RP11-810K23.10, TARS2P1, KRT37, RPS15AP5, RP11-382F24.1, SERTM2, POU1F1, OR11H4, OR1X5P, FOXP4, EIF2AP4, OR5AK2, RP11-659P15.2, ZNF285CP,
PBX2, AP001425.14, GUCA2B, ENTPD2, USP17L18, OR1G1, MROH2A, CYP11B2, OR4A46P, ANKRD26P2, PRSS58, CTD-2343P13.1, FGF3, RP3-492P14.2, OR52E6, RP11-61D1.3, UGT2B25P, TRIM43CP, RP11-638L3.2, OR4C9P, BECN1P2, OR13C8, SPATA31D2P, C7orf33, OR10T2,
IQSEC3, CT45A2, CH507-236L23.4, USP17L11, CTC-344H19.6, OR6B2, GHC-602D8.2, RP11-983G14.5, RP4-555N2.4, RP11-321E2.8, RP11-500M10.1, TNP2, CLDN25, TDRD5, RP11-983G14.2, KRTAP4-6, GSTA7P, GCSHP1, RAC1P8, ANHX, RP1-272E8.2, OR4A18P, DSCR4, MTND2P11, CNGA4
